Organism: Mus musculus
Source: MSigDB 2026.2.Mm, Mammalian Phenotype Ontology

Members (5):
Enpp1, Ank, Npr3, Bmal1, Slc29a1

Set: MP_CALCIFIED_INTERVERTEBRAL_DISK
pathologic deposition of calcium salts in one or more intervertebral disks
Exact source: MP:0004685
